# negative regulation of synapse organization (GO:1905809)

Organism: Mus musculus
Source: miEAA, GO Annotations indirect mature

microRNAs (6):
mmu-let-7b-5p, mmu-miR-124-3p, mmu-miR-223-3p, mmu-miR-362-5p, mmu-miR-758-3p, mmu-miR-9-5p
